Disease: Polymorphous low grade adenocarcinoma
Species: Homo sapiens
Database: DisGeNET, all sources
UMLS: C1266086
Class: Neoplastic Process

Score below 0.1, mostly text-mined (23):
PRKD1, S100A1, S100B, ACACA, CD34, CDKN2A, DDX3X, ERBB2, ETV6, KIT, KRT7, MKI67, MYB, NFIB, CXCR4, BMS1, PRKD3, PRKD2, ANO1, SPTLC3, ACKR3, MIB1, H3P10
